CAPN1
Homo sapiens, miEAA, NPInter mature

microRNAs (5):
hsa-miR-1288-3p, hsa-miR-140-3p, hsa-miR-1469, hsa-miR-509-3-5p, hsa-miR-509-3p
